thyroid gland carcinoma
Saccharomyces cerevisiae S288C, Alliance of Genome Resources disease annotations

A thyroid gland cancer that has material basis in epithelial cells.

Identifier: DOID:3963
Synonyms: thyroid carcinoma; thyroid carcinomas; thyroid head and neck cancer
Parent terms: is a thyroid cancer; is a carcinoma
Child terms with annotated genes: thyroid gland adenocarcinoma (17)
Evidence codes: IEA electronic annotation

Associated genes (2):
- VMA11 (H(+)-transporting V0 sector ATPase subunit c'): implicated via orthology, IEA based on ATP6V0C (Hsa)
- VMA3 (H(+)-transporting V0 sector ATPase subunit c): implicated via orthology, IEA based on ATP6V0C (Hsa)

Further genes annotated to more specific terms (17):
TEP1, FKH1, PHO11, TPM1, DIP2, RRS1, BDF2, PHO5, CTT1, TEL1, PHO3, BDF1, PHO12, TIM44, DIA3, PRE3, CTA1
